Microcephaly, Growth Restriction, and Increased Sister Chromatid Exchange 2
Homo sapiens, Rat Genome Database disease ontology annotations

An autosomal recessive disorder characterized by intrauterine growth restriction, poor postnatal growth with short stature and microcephaly, and increased sister chromatid exchange on cell studies.

Identifier: DOID:9009217
Synonyms: MGRISCE2
Parent terms: is a Microcephaly, Growth Restriction, and Increased Sister Chromatid Exchange
Evidence codes: IAGP association of genotype and phenotype

Genes annotated directly (1):
- TOP3A (DNA topoisomerase III alpha): IAGP from ClinVar; IAGP from OMIM; IAGP from ClinVar PMID:25741868; 1 more
